# P-type ion transporter activity

Organism: Xenopus laevis
Source: Gene Ontology annotations
Aspect: molecular function
Evidence codes: IEA electronic annotation

Enables the transfer of a solute or solutes from one side of a membrane to the other according to the reaction: ATP + H2O = ADP + phosphate, to directly drive the transport of ions across a membrane. The reaction is characterized by the transient formation of a high-energy aspartyl-phosphoryl-enzyme intermediate.

Genes annotated directly (3):
- atp13a4.L (ATPase type 13A4 L homeolog): enables, IEA
- atp13a2.L (ATPase cation transporting 13A2 L homeolog): enables, IEA
- atp13a4.S (ATPase type 13A4 S homeolog): enables, IEA

Further genes annotated to more specific terms (24):
- atp2b3.S (ATPase, Ca++ transporting, plasma membrane 3 S homeolog)
- atp2a2.S (ATPase, Ca++ transporting, cardiac muscle, slow twitch 2 S homeolog)
- atp1a1.S (ATPase Na+/K+ transporting subunit alpha 1 S homeolog)
- atp2b4.S (ATPase plasma membrane Ca2+ transporting 4 S homeolog)
- atp1a1.L (ATPase Na+/K+ transporting subunit alpha 1 L homeolog)
- atp2c1.L (ATPase, Ca++ transporting, type 2C, member 1 L homeolog)
- atp4a.S (ATPase H+/K+ transporting subunit alpha S homeolog)
- atp2c2.S (ATPase, Ca++ transporting, type 2C, member 2 S homeolog)
- atp12a.L (ATPase, H+/K+ transporting, nongastric, alpha polypeptide L homeolog)
- atp2c2.L (ATPase, Ca++ transporting, type 2C, member 2 L homeolog)
- atp2b2.S (ATPase plasma membrane Ca2+ transporting 2 S homeolog)
- atp1a2.S (ATPase, Na+/K+ transporting, alpha 2 polypeptide S homeolog)
- atp2c1.S (ATPase, Ca++ transporting, type 2C, member 1 S homeolog)
- atp1a3.L (ATPase, Na+/K+ transporting, alpha 3 polypeptide L homeolog)
- atp2a3.L (ATPase sarcoplasmic/endoplasmic reticulum Ca2+ transporting 3 L homeolog)
- atp7b.L (ATPase, Cu++ transporting, beta polypeptide L homeolog)
- atp2a3.S (ATPase sarcoplasmic/endoplasmic reticulum Ca2+ transporting 3 S homeolog)
- atp2b1.S (ATPase, Ca++ transporting, plasma membrane 1 S homeolog)
- atp1a3.S (ATPase, Na+/K+ transporting, alpha 3 polypeptide S homeolog)
- atp1a2.L (ATPase, Na+/K+ transporting, alpha 2 polypeptide L homeolog)
- atp2a1.S (ATPase, Ca++ transporting, cardiac muscle, fast twitch 1 S homeolog)
- atp7a.L (ATPase copper transporting alpha L homeolog)
- atp12a.S (ATPase, H+/K+ transporting, nongastric, alpha polypeptide S homeolog)
- atp2b2.L (ATPase plasma membrane Ca2+ transporting 2 L homeolog)

Identifier: GO:0015662
Synonyms: ATPase activity, coupled to transmembrane movement of ions, phosphorylative mechanism; P-type ATPase activity
Parent terms: is a P-type transmembrane transporter activity
Child terms with annotated genes: P-type calcium transporter activity (13); P-type proton-exporting transporter activity (3); P-type sodium transporter activity (5); P-type potassium transmembrane transporter activity (9); P-type monovalent copper transporter activity (2)
